GO term: respiratory chain complex IV
Species: Caenorhabditis elegans
Database: Gene Ontology annotations
Description: A part of the respiratory chain, containing the 13 polypeptide subunits of cytochrome c oxidase, including cytochrome a and cytochrome a3. Catalyzes the oxidation of reduced cytochrome c by dioxygen (O2).
Identifier: GO:0045277
Synonyms: cytochrome c oxidase complex
Parent terms: is a cytochrome complex; is a respiratory chain complex; is a transmembrane transporter complex; is a oxidoreductase complex
Aspect: cellular component
Evidence codes: IBA biological aspect of ancestor; IEA electronic annotation

Genes annotated directly (3):
- cox-6A (Cytochrome c oxidase subunit 6A, mitochondrial): part of, IBA
- cox-6B (Cytochrome oxidase c subunit VIb): part of, IEA
- ctc-2: part of, IBA

Genes annotated directly: part of, IEA; IBA (5):
- cox-4 (Cytochrome c oxidase subunit 4)
- cox-5A (Cytochrome c oxidase subunit 5A, mitochondrial)
- cox-5B (COX5B-domain-containing protein)
- cox-7C (Cytochrome c oxidase polypeptide VIIc)
- ctc-1
